MEXILETINE HYDROCHLORIDE
Homo sapiens, Harmonizome dataset DGIdb Drug Targets 2026

Link: https://dgidb.org/results?searchType=drug&searchTerms=MEXILETINE HYDROCHLORIDE
Set type: drug
Association: protein-drug associations by data aggregation and curation
Measurement: association by data aggregation

Genes (12):
- TAC1 (tachykinin precursor 1)
- SCN7A (sodium voltage-gated channel alpha subunit 7)
- CYP2D6 (cytochrome P450 family 2 subfamily D member 6 (gene/pseudogene))
- SCN11A (sodium voltage-gated channel alpha subunit 11)
- SCN3A (sodium voltage-gated channel alpha subunit 3)
- SCN2A (sodium voltage-gated channel alpha subunit 2)
- SCN4A (sodium voltage-gated channel alpha subunit 4)
- SCN8A (sodium voltage-gated channel alpha subunit 8)
- SCN1A (sodium voltage-gated channel alpha subunit 1)
- SCN10A (sodium voltage-gated channel alpha subunit 10)
- SCN9A (sodium voltage-gated channel alpha subunit 9)
- SCN5A (sodium voltage-gated channel alpha subunit 5)
